Organism: Homo sapiens
Source: CellMarker 2.0
Tissue: Bone
Condition: normal

Marker genes (27):
- ADSCs: experiment (PMID 31410204)
- ALCAM (activated leukocyte cell adhesion molecule): reported as CD166; company (PMID )
- ANPEP (alanyl aminopeptidase, membrane): reported as CD13; company (PMID )
- CD19 (CD19 molecule): company (PMID )
- CD34 (CD34 molecule): company (PMID ); experiment (PMID 31410204)
- CD44 (CD44 molecule (IN blood group)): company (PMID )
- ENG (endoglin): company (PMID ); experiment (PMID 29731830, 31410204)
- ERBB2 (erb-b2 receptor tyrosine kinase 2): reported as CD340; company (PMID )
- HLA-DR: experiment (PMID 31410204)
- ITGA4 (integrin subunit alpha 4): company (PMID )
- ITGA5 (integrin subunit alpha 5): reported as CD49e; company (PMID )
- ITGAV (integrin subunit alpha V): reported as CD51; company (PMID )
- ITGB1 (integrin subunit beta 1): reported as CD29; company (PMID ); experiment (PMID 29731830)
- KIT (KIT proto-oncogene, receptor tyrosine kinase): reported as CD117; company (PMID )
- Ly6A/E: company (PMID )
- MCAM (melanoma cell adhesion molecule): reported as CD146; experiment (PMID 31410204)
- MME (membrane metalloendopeptidase): reported as CD10; company (PMID )
- NCAM1 (neural cell adhesion molecule 1): reported as CD56; company (PMID )
- NGFR (nerve growth factor receptor): reported as CD271; company (PMID )
- NT5E (5'-nucleotidase ecto): reported as CD73; company (PMID ); experiment (PMID 31410204)
- PDGFRB (platelet derived growth factor receptor beta): company (PMID )
- PECAM1 (platelet and endothelial cell adhesion molecule 1): reported as CD31; company (PMID )
- PTPRC (protein tyrosine phosphatase receptor type C): reported as CD45; company (PMID ); experiment (PMID 31410204)
- TFRC (transferrin receptor): reported as CD71; company (PMID )
- THY1 (Thy-1 cell surface antigen): reported as CD90; company (PMID ); experiment (PMID 29731830, 31410204)
- TNFRSF1A (TNF receptor superfamily member 1A): reported as CD120a; company (PMID )
- VCAM1 (vascular cell adhesion molecule 1): reported as CD106; company (PMID )

Cell type: Mesenchymal stem cell, Bone
Cell Ontology: CL:0000134
Papers: Rho/Rho-associated protein kinase signaling pathway-mediated downregulation of runt-related transcription factor 2 expression promotes the differentiation of dental pulp stem cells into odontoblasts. Experimental and therapeutic medicine 2018 (PMID 29731830) | Enrichment of CD146 + Adipose-Derived Stem Cells in Combination with Articular Cartilage Extracellular Matrix Scaffold Promotes Cartilage Regeneration. Theranostics 2019 (PMID 31410204)
